ZNF658 (zinc finger protein 658)
Homo sapiens, ChEA3 tissue library, pancreas

Content: genes co-expressed with the factor in samples of this tissue

Co-expressed genes (299):
ZNF658B SLC18A2 RP11-293B7.1 OSCP1 ASB9 NDUFB4P6 DNAH7 RP11-452K12.6 PNPLA8 MRAP2 CH17-296N19.1 SLC71A1 E2F6 TAS2R64P RP11-1415C14.4 RANBP6 KLHL32 MOAP1 DNAJB14 ZNF24 EAF1 FBXO33 SCG5 HBP1 C9orf72
DNAJC27 GPRASP2 TMEM67 BCLAF1 TCP11X2 IPPK UBXN10 C22orf42 SAXO2 ZBTB6 SERINC1 SYT16 TRIM23 SLC9C2 ZNF304 TEKT1 LZTFL1 PRMT9 DDX24 ADGRB3 BTBD8 HSPA13 EFCAB7 CYLD CAPZA2
FBXL5 GPRASP1 FASTKD2 KLHL24 PON3 GXYLT1P3 HSF2 STX12 ADGRV1 RALYL ZRANB1 ZNF410 TYW2 SLC30A9 RGS22 CNTNAP3P2 ZNF398 TMX4 MSANTD4 SARAF TDRD9 RLIM PALS2 ZIM2 RAB18
ZSCAN12 CTD-2525I3.8 NXF2 LCA5 CLGN ZBTB43 TSNAX SGMS2 ACP3 CPE STXBP5L LRRN3 MISO1 GNPDA2 ZNF510 ZNF25 UBE3A DPY19L2P4 TVP23B COQ10B SEC22C NAP1L2 ARMC2 MATR3 LRRC70
AC009474.1 KLHL28 ZXDA DNAJB9 LIN7C SFMBT1 ABHD17B ZNF559 CCDC181 DIXDC1 BBS12 ZNF433 RNF180 ZNF10 RP11-292B8.2 ZNF396 PTBP2 DNAL1 TTC8 DYNC1I1 RASGEF1B ANKRD42 NT5C1B IFT70A APBB1
BAG5 KLHL11 CDS2 KBTBD6 NOX5 DHX40 CPSF1P1 LRRC9 CFAP210 IFT57 TAF7 ARPP19 SLC25A12 GDAP1 ANKMY2 DBR1 NXF2B RBM27 CSRNP1 WTAP EXOC8 RAB2A CTB-16J4.1 FNDC9 TMED2
IL13RA2 RP11-26J3.4 SUSD4 SCAMP1 MARCHF7 HMGCLL1 EIF4B SUCO GTF2B RETREG1 HAPSTR1 UOX OR56B2 POLK ZNF136 ZBBX PGGT1B KBTBD4 CGRRF1 GXYLT1P4 IFT88 ASNSD1 AMER2 NR1D2 HIPK3
UPRT RTCB TOPORS RP11-98J23.2 RBM17P2 AC152010.1 JHY SPATS1 POLI ZNF441 MCM9 PRSS45P TIPARP NEK10 ARHGAP12 SLC25A46 SLC8A1 ZUP1 RP11-555K12.1 ATP6V1H SEPTIN7P6 MED28P1 PPP4R2 PLEKHF2 PHB1P12
BBS4 TSHB ATRNL1 SRP72P2 RSBN1 RP5-1059H15.1 SP4 GYG1 DNAJC3 PCDHAC1 RAB33B TOGARAM1 TMEM200A PAM TCP10L LHFPL4 DNAI3 HFM1 CNOT7 MLF1 OR52E5 PRDX3P1 TBC1D15 ZNF622 CRY1
HNRNPH2 TBC1D23 GPBP1 FAM169A ZNF451 ZIK1 MATCAP2 RAB39B PPP1CB EPM2AIP1 MINAR1 SPATA7 RPL35AP12 WDR47 AC005176.1 CCNT1 EFL1P1 SMU1 TBK1 CLTRN RWDD2A RFK DDX6 BLTP3B SNX13
CCNJP2 MAP9 ZNF502 AL049758.2 TENT4B MAP3K4 ZNF501 OR6M1 SOCS4 RGPD3 SBDSP1 SDE2 TRUB1 CMTM6 TPD52 RP11-478C6.2 SBDS DYNLT3 CTNNA2 OR52I2 CTC-429C10.7 IFT70B UBE2W ZNF484 ANKRD49
RXRG PEX2 CAPN7 NECAP1 MTMR6 H3-3B FGFR1OP2 MCPH1 ZZZ3 KLHL15 CFAP20 CTD-2272G21.3 HSFY3P KLHDC10 ZNF12 CFAP141 CTD-2126E3.5 RP11-723O4.6 RFX3 RORA OR5BE1P CTD-2552B11.3 NAA30 EIF4E1B
